# HSAN Type IV

Organism: Homo sapiens
Source: DisGeNET, curated associations
Class: Disease or Syndrome

Associated genes (4):
- NTRK1 (neurotrophic receptor tyrosine kinase 1): score 0.80; CTD, GENOMICS_ENGLAND, UNIPROT; 17 papers
- NGF (nerve growth factor): score 0.40; CTD; 0 papers
- DNMT1 (DNA methyltransferase 1): score 0.30; CTD; 1 papers
- RETREG1 (reticulophagy regulator 1): score 0.30; CTD; 1 papers

UMLS: C0020074
